Disease: Nuclear Type Mitochondrial Complex I Deficiency 36
Species: Homo sapiens
Database: Rat Genome Database disease ontology annotations
Identifier: DOID:9001378
Synonyms: MC1DN36
Parent terms: is a nuclear type mitochondrial complex I deficiency
Evidence codes: IAGP association of genotype and phenotype

Genes annotated directly (1):
- NDUFC2 (NADH:ubiquinone oxidoreductase subunit C2): IAGP from OMIM
